Organism: Mus musculus
Source: miEAA, miRWalk GO mature

microRNAs (12):
mmu-miR-124-3p mmu-miR-133a-3p mmu-miR-142a-3p mmu-miR-149-5p mmu-miR-155-5p mmu-miR-17-5p mmu-miR-19b-3p mmu-miR-1a-3p mmu-miR-301b-3p mmu-miR-340-5p mmu-miR-494-3p mmu-miR-9-5p

microRNA set: GO0042176 regulation of protein catabolic process
